olfactory placode morphogenesis (GO:0071699)
Danio rerio, FishEnrichr library GO Biological Process GeneRIF Predicted zscore

Set type: genes predicted for the term from their co-expression with genes already linked to it

Genes (104):
ackr3b, ajuba, arxa, ascl1a, ascl1b, barx1, boc, canx, ccndx, cct2, cdh2, cdk1, cdkn1ca, cdon, cemip2, col18a1a, col2a1b, col4a5, col4a6, crabp2a, cyp26c1, dbx1b, dcaf7, dla, dld,
dlx1a, dlx2a, dlx3b, dlx5a, dlx6a, dmrta2, e2f7, ebf2, epha4a, ephb4b, ewsr1a, fezf2, fgfr2, foxc1a, foxc1b, frem1b, fzd7a, gbx2, gli1, gli2a, gli2b, glrx3, greb1, hapln1a, her12,
her2, her8a, hey1, hgfa, hmcn2, hoxd4a, igf2bp1, inppl1a, isl2a, itga8, jag2b, jam3b, lamb1a, lmx1ba, mdka, meis1b, meis3, meox1, mmp14b, naca, net1, neurog1, nkx6-1, nkx6-2, nog1,
notch3, olig4, pcdh18b, pdgfra, pitx3, plod1a, rax, rpl22, rpl36, rps19, sec31a, selenoh, selenon, serpinh1b, six3b, smad1, smo, sox5, sp9, tbx2a, tfap2a, tp63, ube2ib, wls, wnt5b,
yap1, ybx1, zbtb16a, zeb1b
